Transcription factor: NOTO (notochord homeobox)
Species: Homo sapiens
Database: ChEA3, Enrichr query co-occurrence library
Content: the 300 genes that most often appear with the factor in gene lists submitted for enrichment analysis

Co-occurring genes (290):
EMX1, SLC6A2, MSX1, PTP4A3, PAX7, FOXC2, PDHX, HAND1, PRRX1, PAX2, GBX2, LHX2, NR5A1, HMX1, BARX1, RFX4, GATA4, LHX8, ESR1, LPAR1, TFAP2C, FOXQ1, CACNA1A, PRDM6, EN2,
NR2E1, SIX6, POU4F1, TFAP2A, EFNA2, MAFB, BHLHE40, EOMES, VSX2, DRGX, BARX2, PITX1, LHX3, FOXB1, LGALSL, LOXL2, PTF1A, CUX2, VAX1, PXDN, NLRP6, ALX1, PITX2, UNCX, NXPH1,
ONECUT2, TFAP2B, EN1, LMX1B, LHFPL3, ONECUT1, CA4, TBX2, DLX4, SOX17, NR5A2, DLX1, DLX2, PAX5, TRPM2, TBX21, NEUROD2, FOXC1, EYA2, FOXE1, TBX3, TLX2, EGR4, PGR, HOOK2,
ONECUT3, GATA3, HOXD9, FEZF1, LBX2, NPAS1, TBX20, SOX11, GSC2, TBX1, EMX2, WNT6, PAX6, DMRTA2, HES5, OLIG3, OTX2, EGR1, LHX9, POU3F2, TBX5, FOXL1, TCF7, CELSR1, TBXT,
TLX1, LMX1A, TAC1, ATF3, FZD9, PCDHGA5, DLEC1, S1PR5, RYR2, SHOX2, HOOK1, MELTF, VAX2, OSER1, GCM2, PLPPR3, CHD6, HES2, KLRG1, HOXC10, GATA6, TBR1, BARHL2, JPH3, MMP25,
HNF1B, SIX3, MKX, LBX1, SATB2, NCOA3, WT1, SNAI1, FOXD3, RUNX3, MNX1, RET, POU4F2, ZBTB16, SP8, HOXC13, SIX2, KCNK12, NR4A2, MECOM, GSX2, CPLX1, NR2F2, ISL2, TBX4,
IRF4, ALX4, NPR1, NEUROG2, FOXD2, MLXIPL, PPARG, DLX6, FGFR1, PRDM1, FOXA1, NPRL3, RUNX1, FOXA2, GATA5, FLT1, SHH, ELAVL3, VSX1, SOX18, SOX2, FOXP2, FIGLA, FOXG1, CLIC6,
CACNA1E, LHX6, PDGFB, KLF4, DLX5, DPYSL4, KCNH4, C1QTNF1, BCL11B, NTRK2, SHISA2, SCRT1, COL2A1, LIN28A, POU3F1, DISP3, SLC10A4, VGLL2, LHX1, CPLX2, ALK, HS3ST6, DMRT1, ESRRG, HOXD10,
CREB3L1, LEF1, CADPS2, CYP26B1, PHOX2A, FLI1, IRX4, GRID1, SIM2, NEURL1, PAX3, FEV, PROX1, MOCOS, FOXK1, IRX5, IGF2BP1, MSX2, LRIG1, IHH, SP9, HOXD11, HOXD13, PRDM13, VGF,
ATOH1, COMP, RORA, PAX9, POMC, EGR3, ZIC2, SMOC2, POU4F3, HHAT, BHLHE23, GBX1, HMX2, FGF3, TCF21, WNT3A, GSC, FOXF2, ADAMTS16, GATD3, FOXF1, WNT10A, NKD2, MSC, HOXD8,
PCDH10, NFIB, SLIT2, HIC1, NEUROG1, SPAG6, SNAI2, NGFR, KIF26B, COLEC11, NPPC, INSM1, NBEA, NR4A3, GALNT9, GSX1, GRID2, GATA2, ANK1, BSX, DPYSL2, EBF1, GFPT2, SLC9A3, HOXC4,
CELF4, CDH19, CASZ1, TINAGL1, CRMP1, GRM8, ATOH8, ASIC2, ACTA1, BCL11A, TLX3, HOXB8, WNT1, CAMK4, NFATC1
